# BLOOD MODULE 2 7 UNDETERMINED

Organism: Homo sapiens
Source: SignatureDB (Staudt laboratory)

Genes (40):
- AKAP9
- ALMS1
- ATP8B1
- QNG1
- CCDC152
- CMBL
- DBT
- FBXW12
- FRG1BP
- INTS4
- KLHL24
- LOC441258
- LRRFIP1
- MRPL57
- MZT2B
- NDUFS8
- NLN
- NOTCH2NLA
- NPIPB3
- PDE4C
- PHF20L1
- PRKAR2A
- PRR11
- RIOK3
- RPL35A
- SCAF11
- SFTPB
- SLC22A3
- SLC35E1
- SPG21
- TDRKH
- UACA
- UBXN2A
- WDPCP
- WDR48
- ZBTB20
- ZNF160
- ZNF611
- ZNF669
- ZNF721
